# int8R post-embryonic

Organism: Caenorhabditis elegans
Source: Alliance of Genome Resources curated wild-type expression

Post-embryonic, binucleated int8R.

Genes expressed here (1):
- K04F10.2 (Protein KATNIP homolog): (Nematoda Life Stage, in situ reporter) PMID:26714646

Identifier: WBbt:0008236
Parent terms: is a intestinal cell; is a syncytium
